Organism: Homo sapiens
Source: ChIP-Atlas target genes
Method: ChIP-seq peaks within 1 kb of the transcription start site, averaged over public experiments; at most 1,000 genes are listed

Genes ranked by mean peak score (1000):
CDIPT, ATG101, PIK3R3, CENPN, DOHH, ANKRD13A, FUS, TARDBP, TIGD5, EEF1D, SLC35E2A, FLCN, NOL8, CENPP, UROS, BCCIP, YY1AP1, DAP3, PDXDC1, CDON, EED, HDAC2, C21orf91, FOS, LRPPRC,
WASF2, ALDH4A1, PSIP1, PTDSS1, MTERF3, TCP11L2, UFD1, CDC45, NOCT, ZNF219, TADA3, ARPC4-TTLL3, ARPC4, DGAT2, NR6A1, GNB2, PRKCI, ATP8A1, CD164, PPP1R13L, SLC35E2B, EIF3B, PARK7, HYAL2, BCL6,
POLR1G, FAM53C, CDC25C, ATF7-NPFF, ATF7, SELENOW, RPN2, MROH8, MYL12A, UQCRC2, FBXO33, MYO9B, HAUS8, CDCA7L, CDKL3, PMVK, UFSP2, SMC3, PHRF1, SS18, RHBDD3, EWSR1, SIRT4, UBE2B, LSR,
PPP5D1P, CALM3, PRMT1, UQCRH, LRRC41, DPP9, GPR108, ZFAND3, UTP18, MBTD1, POLG, NDUFB1, CPSF2, TXNIP, KCNAB2, IQCH, AAGAB, POR, TAF15, ULK4, PFDN4, MYL12B, ASH1L, PAXIP1, FRAT1,
RPL19, FAM227A, CBY1, TMEM260, COMMD6, STK35, SNAP29, PI4KA, FRAT2, UCHL3, RITA1, DDX54, ZNF335, LSG1, TSPAN4, POLR2L, ARL6IP6, DISP3, OGA, PRPF40A, FKBP3, RNASEK, WDR74, SREK1IP1, CWC27,
TST, MPST, PTCD3, POLR1A, RALY, CENPE, POLR1B, ZDHHC5, SOD2, SRI, BZW1, IFT52, RAB28, BRAT1, ATG16L2, MRPS11, MRPL46, ZNF300, PRKDC, MCM4, ASAH1, OXR1, SYVN1, DNMT1, CSNK2A1,
WRAP53, TP53, BZW2, ANKMY2, PNN, MGRN1, NDST2, PKNOX1, COPS5, MAT2A, AKIRIN1, MIA2, CFAP77, SPATA17, GPATCH2, CNOT10, USP15, CHMP3, POLDIP3, PPFIA3, C19orf73, DSTYK, DNAJC28, JRK, SSBP1,
MTCH1, MOCS3, DPM1, AFF1, RBBP5, SF3A3, INTS12, GSTCD, GET3, TRIP4, TBC1D17, AKT1S1, RPS7, ZFP14, SLBP, MED23, DCAF10, TTI2, CDK5RAP1, DNAAF3, ZMPSTE24, CNOT6, PKIA, PRDM10, SRPK2,
H1-2, LYRM1, DCUN1D3, MRPL44, SELENOH, DMAP1, SF3B6, FAM228B, TOP3B, ZC3HC1, C12orf57, ADPRHL1, FCHSD2, RPS20, NUF2, DNAJB4, ZBTB4, POLR2A, NDUFS7, AURKAIP1, UIMC1, DOT1L, HEXIM1, ARRDC4, NME1-NME2,
NME1, TOR1AIP1, CCT5, ATPSCKMT, MRPL21, IGHMBP2, PSMD11, FRMD6, INAVA, EIF2D, MTMR14, RNF103-CHMP3, RMND5A, FAM227B, DTWD1, ATP6V0C, GTF2H2C, COMMD2, HHIPL1, CCDC85C, RAVER1, PRDX2, PEX3, ADAT2, TMEM242,
GALNT10, SDHAF3, RPL37, SEC13, MTIF2, SMG8, GTF2H2, MRPL40, HIRA, DRG2, ZBTB45, FRA10AC1, ZDHHC2, ALG10B, PRRG2, NOSIP, DNAJC25-GNG10, DNAJC25, GALK2, COPS2, TMEM41A, SRXN1, NUP54, TACO1, PYGO2,
LOC101928120, BMS1, WDR24, SAR1B, MTOR, GTF2H2C_2, KCTD5, MRPL16, SLX9, EIF1AD, BANF1, C17orf75, DNAJC24, DCDC1, NSA2, GFM2, TSLIG3B, ABHD16A, LUC7L2, FMC1-LUC7L2, FMC1, STX18, DCP1A, TEFM, AQR,
NR1H2, LARP4, NR1H3, ACP2, INO80B, TMEM101, HNRNPA1L2, CCAR2, PRR19, PAFAH1B3, CDK16, PPIP5K2, GIN1, NDUFS3, KBTBD4, TBC1D19, ALG10, ZNF165, GTF3C3, SEC22B, DNAJC14, LANCL2, MITD1, ZNF391, RPL22,
DPY19L4, MLEC, ZSCAN22, TACC1, ZSCAN12, NUP107, WDR36, H1-3, COX16, KLHL20, GTF2H4, YIPF2, TIMM29, TMEM219, PPM1L, RBM28, NDUFAF1, IFT56, SLC33A1, POLR2J3, STX16, PSMF1, INTS5, UTP3, SLC24A1,
INTS14, FAM110A, ERCC6L2, MNAT1, AP3S2, IPO4, AAR2, DUT, USPL1, HMGB1, EDC4, PRCP, DDIAS, OPA1, NDUFC2-KCTD14, NDUFC2, MRPL3, COPS4, CCNC, ANKRD40, EIF3F, TATDN3, NSL1, LTN1, ANKRD12,
MRPS31, POLR3B, USP30, TUT1, TVP23B, TRAPPC3, MRPS18C, HELQ, CFAP221, RAD54L2, H4C3, NOXA1, SLC39A3, TTC4, PLEKHM3, RUVBL1, PRSS27, BRF2, MED18, AGK, SUGT1, CFAP298-TCP10L, CFAP298, SLC44A1, MAN2C1,
H2BC5, H1-4, NUDT13, LIN54, MRPL1, ZNF846, PPIB, GABPA, ATP5PF, RTTN, VPS25, TXNDC9, EIF5B, MRPL39, SNAP47, PRPF18, JMJD4, CSTPP1, ZER1, OTUD7B, STOML2, PIP4K2B, TMEM222, TMEM259, NMNAT1,
LZIC, SLC35A3, UQCC6, TTLL7, HDAC1, ZNF770, TRUB2, COQ4, RBBP6, ZNF579, TIMM9, KIAA0586, SNRPB, PIF1, LMAN2, PPIL3, NIF3L1, TMA16, DPM3, NPAS4, PHB2, DDX1, ADPRS, ZSCAN25, TIGD1,
EIF4E2, COPS7B, ZSCAN9, BBS1, DUS1L, LSM5, NOP16, HIGD2A, ZNF668, ZNF646, GNAS, CPSF1, PRR3, GNL1, PTP4A2, HUS1, PPIL1, PEMT, WDR11, NELFB, NSFL1C, ZCCHC4, DBP, MRPL58, MKRN2,
RPL29, H4C15, H4C14, ZNF554, PCYOX1L, PDE6D, CEP63, ANAPC13, SUGCT, MPLKIP, BANP, SPAG8, MRPL24, GRIPAP1, PRADC1, CCT7, PUS10, PEX13, SCAND1, DIAPH1, RAB18, PIGL, NUP153, MBLAC1, ZKSCAN4,
PTCD2, MRPS27, RTEL1, OGFOD2, GEMIN7, MPHOSPH10, MCEE, ALKBH3, UQCRQ, GDF9, RFXANK, BORCS8, SMG7, KDM3B, H4C11, DHX8, TMEM68, TGS1, CHCHD2, R3HCC1, METTL9, MAF1, KRR1, DNAJC11, H4C12,
MADD, FAM156A, XTBD1, MTF2, POU2F3, IFRD2, CUL2, CCDC97, AARS2, EMC4, TSPAN10, NPLOC4, SS18L1, PSMA7, TOMM22, RRP15, C10orf88, ANKRD17, SLC39A13, FAM133B, ATR, SNRPE, PEX39, NDUFB7, VWA8,
TMEM69, KDM1A, TIGD6, HMGXB3, RHOT2, DHX33, RFX7, PNPLA6, C18orf21, GBA1, H3C2, EEFSEC, WASL, SRRM3, SCNM1, LYSMD1, CPPED1, ACBD6, KNSTRN, SNRPD1, NCBP3, TSFM, CALCOCO1, SPHK2, RPL18,
AP2S1, ARL8B, PDIK1L, UQCC1, PCBP2, PCID2, MRPS34, EME2, CUL4A, AGO3, ERI1, VPS45, POLR2C, TPBG, API5, ACSF3, TRDMT1, YBEY, MCM3AP, DDX18, FBXL14, LEMD2, HEMK1, ATP5MC2, PSMG3,
DRAP1, C11orf68, IFTAP, PAFAH2, POLR2J, CLPB, TAF8, WDPCP, MDH1, DPH7, SUPT7L, SLC4A1AP, PDCD6, MAOA, WDR70, B4GALT7, DNAJC2, REXO4, UCKL1, MIA3, LIG4, ABHD13, PARP2, ISY1-RAB43, ISY1,
VPS9D1, TDRD7, TDP2, PRICKLE4, FRS3, ACOT13, MRPL48, EXOSC4, ANAPC5, NUS1, PPAT, PAICS, ITGB3BP, EFCAB7, RNFT1, TSSC4, BRIX1, ROBO1, CIZ1, NECAP2, RINT1, FOXJ3, ARHGEF1, TRMT2A, RANBP1,
THEM4, SH3GL1, MED4, TRMU, RMND5B, ZFP62, MAP7D1, GRPEL2, ZNF3, PTOV1, MYBL1, TTI1, TSEN15, RPRD1B, NOL7, GTF3C5, FBXO22, COA6, CFAP418, CRBN, TAMM41, SIGMAR1, YJU2, SCRIB, ZNF570,
ZNF569, WDR4, KIF22, MCAT, NOL12, SMARCB1, NUDCD1, MBNL1, TUBGCP3, EXD2, ZNF768, GFM1, CYP4V2, KBTBD6, FANCI, NLE1, MTR, TTC5, PHLDB2, DAXX, THRAP3, FOSL2, PPP1R11, PES1, TBC1D13,
RBM45, CCDC57, SMIM8, NAA20, HINT3, CDC16, CCDC90B, ADARB1, MLST8, POLR2J2, RNF216, ZNF596, SETD5, SNRPD3, MOB4, GUCD1, OSGEPL1, CLK3, WASF1, CDC40, TCEA2, PAXBP1, DUS4L-BCAP29, DUS4L, COG5,
MORN2, DHX57, PPP6C, CCDC152, SUCO, PDCD2, RARS1, PRKAB2, CHD1L, TMTC3, CEP290, SDAD1, RPS3A, NSUN4, PSMC2, IPPK, FASTKD1, ZNF581, LRRC59, PSMB7, MTMR9, YIPF3, POLR1C, FRG1, ASB6,
HIF1AN, ATP5MF-PTCD1, ATP5MF, TMEM128, DDX46, PER2, SENP1, RNF6, PFKM, AFG2B, SH2B1, GATM, PSMD6, C19orf53, PPT2, DDX23, CDC73, CCNL1, GOT2, HTR5A, CEP120, ATXN2L, TAF12, ZNF35, VMA12,
POLDIP2, SMARCD1, MTRNR2L2, IFT38, MRPS33, C8orf33, STYXL1, MMACHC, CCDC163, GNAI2, MRPS10, SMIM12, STMP1, MTRF1, CYREN, ARMC1, FEM1B, PHF12, ZC3H10, GOSR1, NIP7, COG8, RPL35, ARPC5L, SAMD4B,
INTS1, VPS13B, LRRC61, ACTR3C, SMARCD2, SMARCAL1, TIMM10, CCNT1, RBM17, ZNF791, ZNF490, PPP1R12C, LOC101928764, INO80C, GFER, KANSL3, TUFM, MEIG1, ATP5MJ, METTL18, FIRRM, PRCC, CGGBP1, C3orf38, ARL14EP,
C6orf89, H2BC18, H2BC8, H2AC8, PSD, MTBP, MRPL13, ARK2N, REX1BD, EXOSC6, MDC1, NFKBIL1, ATP6V1G2, PRKAG2, ARLN, SCAMP4, ADAT3, SYS1, ABLIM1, MTRNR2L8, GSPT1, TIMM21, PUM3, FBXO15, ZNF408,
MFAP3, FAM114A2, ARHGAP1, PSMD1, COQ3, UFC1, NDUFAF5, ESF1, DPP8, TAS1R1, NUP214, NOL9, BLOC1S6, H3C13, RPL11, H2BC12, H2AC12, UBXN6, ZNF461, PARL, PANK4, REEP6, PCSK4, NDUFA12, ZNF552,
RANBP2, STAT3, GTPBP3, DUSP12, VTA1, NMBR, TCAIM, VPS29, RAD9B, VPS50, HEPACAM2, ZSWIM9, LIG1, NDUFB3, HYCC2, NDUFAB1, PPP6R1, EIF3G, RABGGTA, ZNF212, ZPBP, SLC35B1, SEC11A, MST1, ZSCAN30,
SNX17, EIF2B4, EEF1AKMT4-ECE2, EEF1AKMT4, ALG3, CHAMP1, SNRNP200, LY9, GSTA4, SLC30A6, SIRAL2, ZKSCAN8, PRRT1, BAG2, PCYT1A, COX7A2, TIMM17B, SDR39U1, PQBP1, POLR1H, RAD52, FEM1A, ZBED8L, NVL, HIKESHI,
GPR137, PRAME, NIPBL, CALM1, ADNP, CCDC174, ZNF195, TERF2, RPTOR, TTC33, AAAS, GTF3C2, ATG5, SOCS5, H1-5, SPRYD7, TXN2, TMEM129, TACC3, ATRNL1, SRFBP1, ZNF594, CCDC59, ZKSCAN1, H4C8,
EEF2K, STARD3, AHCY, TJP2, CENPS-CORT, CENPS, EEF1AKMT2, ZBTB40, TRAM1, SLF1, KIAA0825, WASHC2A, BTRC, RPL5, AHCYL2, CSTB, NUP205, SRP19, PYCR2, BNIP1, TEDC1, WASHC2C, ZNF224, MRPS23, CTNNB1,
CSTF2T, RIC8A, CHID1, BET1L, NFE2L2, DHRS13, POLR3E, PIH1D2, NKAPD1, ZFYVE1, VPS4A, MVB12A, TNPO3, TTC23L, ZNF148, ST3GAL2, CCDC107, PPRC1, TMEM115, CRKL, UCHL5, RO60, TPRKB, ABCA3, NCOA7

Factor: BCLAF1 (BCL2 associated transcription factor 1)
